# MYB70 (AT2G23290) (part 3 of 3)

Organism: Arabidopsis thaliana
Source: AGRIS AtRegNet

DAP-seq targets, PMID 27203113, continued:
AT5G44910, AT5G44920, AT5G45060, AT5G45095, AT5G45170, AT5G45190, AT5G45210, AT5G45240, AT5G45280, AT5G45310, AT5G45360, AT5G45410, AT5G45530, AT5G45580, AT5G45630, AT5G45640, AT5G45650, AT5G45670, AT5G45715, AT5G45720, AT5G45730, AT5G45760, AT5G45790, AT5G45840, AT5G45880,
AT5G45910, AT5G45960, AT5G46040, AT5G46080, AT5G46115, AT5G46160, AT5G46200, AT5G46220, AT5G46270, AT5G46310, AT5G46417, AT5G46530, AT5G46595, AT5G46610, AT5G46820, AT5G46850, AT5G46870, AT5G46873, AT5G46877, AT5G46890, AT5G46900, AT5G46910, AT5G46940, AT5G46990, AT5G47020,
AT5G47050, AT5G47060, AT5G47250, AT5G47306, AT5G47400, AT5G47440, AT5G47445, AT5G47510, AT5G47530, AT5G47690, AT5G47710, AT5G47920, AT5G47940, AT5G48020, AT5G48110, AT5G48140, AT5G48220, AT5G48240, AT5G48335, AT5G48350, AT5G48360, AT5G48460, AT5G48550, AT5G48560, AT5G48655,
AT5G48710, AT5G48900, AT5G49040, AT5G49090, AT5G49120, AT5G49152, AT5G49170, AT5G49210, AT5G49220, AT5G49280, AT5G49410, AT5G49540, AT5G49580, AT5G49600, AT5G49665, AT5G49690, AT5G49750, AT5G49760, AT5G49780, AT5G49860, AT5G49870, AT5G49900, AT5G49990, AT5G50060, AT5G50110,
AT5G50111, AT5G50120, AT5G50140, AT5G50150, AT5G50170, AT5G50175, AT5G50290, AT5G50335, AT5G50345, AT5G50360, AT5G50370, AT5G50450, AT5G50460, AT5G50805, AT5G50860, AT5G50910, AT5G50970, AT5G51055, AT5G51170, AT5G51180, AT5G51370, AT5G51400, AT5G51470, AT5G51510, AT5G51570,
AT5G51580, AT5G51740, AT5G51790, AT5G51840, AT5G51845, AT5G51910, AT5G51930, AT5G52010, AT5G52050, AT5G52055, AT5G52070, AT5G52150, AT5G52190, AT5G52415, AT5G52420, AT5G52430, AT5G52450, AT5G52490, AT5G52500, AT5G52540, AT5G52580, AT5G52680, AT5G52690, AT5G52720, AT5G52760,
AT5G52840, AT5G52890, AT5G52970, AT5G53010, AT5G53050, AT5G53080, AT5G53100, AT5G53110, AT5G53270, AT5G53340, AT5G53360, AT5G53420, AT5G53451, AT5G53500, AT5G53592, AT5G53620, AT5G53720, AT5G53740, AT5G53770, AT5G53775, AT5G53780, AT5G53815, AT5G53880, AT5G53895, AT5G53910,
AT5G53960, AT5G54045, AT5G54062, AT5G54067, AT5G54090, AT5G54100, AT5G54130, AT5G54148, AT5G54200, AT5G54210, AT5G54300, AT5G54400, AT5G54530, AT5G54560, AT5G54580, AT5G54585, AT5G54660, AT5G54780, AT5G54820, AT5G54830, AT5G54880, AT5G54990, AT5G55040, AT5G55180, AT5G55210,
AT5G55330, AT5G55370, AT5G55550, AT5G55670, AT5G55830, AT5G55855, AT5G55860, AT5G55896, AT5G55970, AT5G55980, AT5G56040, AT5G56050, AT5G56075, AT5G56100, AT5G56120, AT5G56200, AT5G56370, AT5G56410, AT5G56460, AT5G56570, AT5G56590, AT5G56690, AT5G56730, AT5G56745, AT5G56747,
AT5G56840, AT5G56865, AT5G56900, AT5G56960, AT5G57010, AT5G57040, AT5G57070, AT5G57080, AT5G57100, AT5G57120, AT5G57170, AT5G57200, AT5G57210, AT5G57330, AT5G57400, AT5G57535, AT5G57567, AT5G57655, AT5G57670, AT5G57700, AT5G57710, AT5G57770, AT5G57830, AT5G57910, AT5G58000,
AT5G58150, AT5G58400, AT5G58410, AT5G58412, AT5G58420, AT5G58540, AT5G58660, AT5G58680, AT5G58750, AT5G58830, AT5G58840, AT5G58900, AT5G58930, AT5G58980, AT5G59050, AT5G59070, AT5G59080, AT5G59190, AT5G59210, AT5G59330, AT5G59360, AT5G59395, AT5G59470, AT5G59490, AT5G59540,
AT5G59600, AT5G59660, AT5G59700, AT5G59740, AT5G59760, AT5G59970, AT5G59990, AT5G60010, AT5G60190, AT5G60250, AT5G60260, AT5G60310, AT5G60430, AT5G60530, AT5G60610, AT5G60710, AT5G60750, AT5G60760, AT5G60805, AT5G60966, AT5G60978, AT5G61040, AT5G61050, AT5G61260, AT5G61290,
AT5G61340, AT5G61345, AT5G61540, AT5G61610, AT5G61620, AT5G61660, AT5G61680, AT5G61835, AT5G61880, AT5G61970, AT5G62110, AT5G62130, AT5G62140, AT5G62210, AT5G62240, AT5G62350, AT5G62360, AT5G62370, AT5G62400, AT5G62420, AT5G62440, AT5G62460, AT5G62550, AT5G62560, AT5G62580,
AT5G62720, AT5G62730, AT5G62780, AT5G62865, AT5G62930, AT5G63040, AT5G63130, AT5G63145, AT5G63170, AT5G63180, AT5G63190, AT5G63270, AT5G63350, AT5G63380, AT5G63440, AT5G63630, AT5G63820, AT5G63940, AT5G63941, AT5G64010, AT5G64130, AT5G64190, AT5G64230, AT5G64250, AT5G64380,
AT5G64400, AT5G64401, AT5G64541, AT5G64572, AT5G64600, AT5G64640, AT5G64650, AT5G64680, AT5G64790, AT5G65100, AT5G65166, AT5G65180, AT5G65300, AT5G65305, AT5G65320, AT5G65340, AT5G65370, AT5G65380, AT5G65400, AT5G65480, AT5G65530, AT5G65533, AT5G65580, AT5G65609, AT5G65650,
AT5G65660, AT5G65676, AT5G65685, AT5G65687, AT5G65820, AT5G65840, AT5G65900, AT5G65910, AT5G66240, AT5G66250, AT5G66260, AT5G66340, AT5G66370, AT5G66420, AT5G66440, AT5G66455, AT5G66550, AT5G66558, AT5G66600, AT5G66607, AT5G66650, AT5G66710, AT5G66740, AT5G66790, AT5G66820,
AT5G66890, AT5G66940, AT5G66980, AT5G67090, AT5G67140, AT5G67150, AT5G67200, AT5G67290, AT5G67350, AT5G67390, AT5G67410, AT5G67430, AT5G67455, AT5G67550, AT5G67610, AT5MAT, ATAF1, ATB' GAMMA, ATBETAFRUCT4, ATBFRUCT1, ATC, ATCES1, ATCHX1, ATCHX7, ATCS,
ATCSA-1, ATCSLA09, ATCSLB05, ATCSLC08, ATCTH, ATDOF4.2, ATE1, ATE2, ATE2F2, ATECP31, ATG18B, ATG2, ATG8B, ATG8C, ATG8H, ATGA2OX1, ATH13, ATHB-15, ATHB13, AtIPCS2, ATKRS-1, ATL15, ATL1F, ATL2, ATL4,
ATL43, ATL4H, ATL5, ATL6, ATL8, ATLP-1, ATM, AtMYB103, ATN, ATOBGM, ATOZI1, ATPC2, ATPD, ATPMEPCRB, ATPMEPCRC, ATPMEPCRD, ATPP2-B3, ATPXG2, ATR2, ATRAD17, ATRER1A, ATRER1C1, ATRX, ATS1, ATS3,
AtS40-3, ATS9, ATSAC1B, AtSec20, ATSIK, ATSK12, ATSPO11-1, ATSTE14B, ATSUV3, ATSYTF, ATU2AF35A, ATXR6, ATXRCC1, AUD1, AUF1, AUR3, AUX1, AVA-P1, AVP1, AXR3, AZG1, AZG2, AZI1, B ALPHA, B70,
BAG5, BAM1, BAM2, BAM4, BARS1, BASL, BASS2, BAT1, BAT5, BBC1, BBD1, BBM, BBX12, BBX27, BCAT-2, BCAT3, BCCP2, BCDH BETA1, BEE1, BEH3, BEL10, BEN1, BETA-OHASE 1, BETA-OHASE 2, BETA-VPE,
BFT, BGAL1, BGAL10, BGAL12, BGAL16, BGAL17, BGAL3, BGAL4, BGAL5, BGAL7, BGAL9, BGLU10, BGLU17, BGLU19, BGLU21, BGLU27, BGLU31, BGLU32, BGLU35, BGLU45, BGLU47, bHLH093, BHLH101, BHLH32, bHLH34,
BIN2, BIR1, BKI1, BLH1, BLH3, BLH4, BLH5, BLH8, BME3, BMY2, BNQ2, BOB1, BOP2, BOR1, BOU, BPC1, BPEp, BPM6, BR6OX1, BR6OX2, BRC1, BRD4, BRG1, BRG2, BRG3,
BRH1, BRI1, BRL2, BRX-LIKE3, BSK1, BSK3, BSK4, BSL2, BSU1, BT2, BTI2, BTI3, BUD2, BXL1, BXL2, BXL3, bZIP2, bZIP23, BZIP25, BZIP27, bZIP4, bZIP42, bZIP44, bZIP48, bZIP5,
bZIP6, BZIP61, bZIP68, BZO1, BZS1, C4H, CAB1, CAD9, CALS1, CALS5, CAM2, CAM3, CAMS1, Cand3, Cand6, Cand7, CAO, CARAB-AK-LYS, CASP5, CAT2, CAT3, CAT6, CAT9, CAX5, CAX6,
CB5-B, CBL, CBL1, CBL3, CBL7, CBL8, CBP60G, CBSX6, CCB1, CCB3, CCB4, CCD7, CCD8, CcdA, CCH, CCoAOMT1, CCP1, CCP3, CCR3, CCS, CCT, CCT2, CDA1, CDC2, CDC48C,
CDEF1, CDF2, CDF3, CDG1, CDKC;1, CDPK19, CDS5, CDT1B, CEF, CEL5, CER1, CER10, CER3, CER4, CESA2, CESA6, CEV1, CGA1, CGLD27, CHAL, CHI, CHLI2, CHR18, CHR38, CHR4,
CHR42, CHUP1, CHX15, CHX17, CHX19, CHX20, CHX21, CHX24, CHX26, CHX27, CHX3, CHX9, CIA2, cICDH, CID10, CID11, CID12, CID4, CID5, CID7, CID9, CINV1, CINV2, CIP7, CIP8,
CIPK12, CIPK13, CIPK17, CIPK18, CIPK19, CIPK2, CIPK21, CIPK22, CIPK23, CIPK25, CIPK26, CIPK4, CIPK5, CIPK7, CK1, CKI1, ckl12, CKL13, CKL2, CKL6, ckl7, ckl8, CKX2, CKX4, CKX7,
CLA1, CLE11, CLE19, CLE2, CLE21, CLE26, CLE27, CLE4, CLE42, CLE45, CLE5, CLE9, CLPB3, CLPB4, CLPP4, CLPP5, CLPP6, CLPS3, CLPX, CLS, CLV1, CM1, CM3, CML38, CML42,
CMPG2, CNBT1, CNGC16, CNGC17, CNGC3, CNGC4, CNGC7, CNGC9, CNX2, CNX3, CNX5, COAD, COB, COBL10, COG0212, COL4, COL5, COP1, COR15B, COR413-PM2, COX10, COX6B, CP1, CP12-2, CP29,
CP31B, CPC, CPD, cpHsc70-2, CPI1, CPK15, CPK18, CPK2, CPK27, CPK31, CPK5, CPL3, CPL5, CPN20, CPNIFS, CPR1, CPSF30, CPSRP54, cPT4, CPZ, CR4, CR88, CRCK2, CRF1, CRF11,
CRF2, CRF3, CRF6, CRF9, CRK10, CRK12, CRK13, CRK23, CRK25, CRK26, CRK27, CRK28, CRK3, CRK30, CRK31, CRK32, CRK34, CRK40, CRLK1, CRN, CRR28, CRR42, CRT1b, CRU2, CSK,
CSLA02, CSLA07, CSLA14, CSLB04, CSLB06, CSLC04, CSLC12, CSLD5, CSLE1, CSLG3, CSN5A, CSN5B, CSN6A, CSR1, CST, CSTF64, CSY1, CSY2, CSY3, CSY5, CTF18, CTL2, CuAO1, CUC1, CUC2,
CUC3, CUL3B, CUL4, CVP2, CW14, CW7, CW9, CWINV2, cwINV4, CWINV5, CWLP, CXE18, CXE20, CXIP2, CXIP4, CYC1BAT, CYC3B, CYCA1;1, CYCA1;2, CYCA2;3, CYCB1;3, CYCB1;4, CYCB1;5, CYCB2;2, CYCB2;3,
CYCB2;4, CYCB3;1, CYCD1;1, CYCD4;1, CYCD5;1, CYCD7;1, CYCH;1, CYCP4;1, CYCP4;2, CYP38, CYP5, CYP702A2, CYP702A3, CYP702A7P, CYP705A1, CYP705A13, CYP705A21, CYP705A22, CYP705A24, CYP705A5, CYP705A8, CYP705A9, CYP706A5, CYP707A3, CYP708A1,
CYP708A2, CYP709B1, CYP71, CYP710A3, CYP711A1, CYP715A1, CYP716A2, CYP71A12, CYP71A15, CYP71A18, CYP71A28, CYP71B23, CYP71B24, CYP71B27, CYP71B37, CYP71B5, CYP71B6, CYP71B7, CYP71B8, CYP721A1, CYP72A8, CYP735A2, CYP76C4, CYP76C7, CYP77A9,
CYP77B1, CYP78A5, CYP78A7, CYP78A9, CYP79A3P, CYP79B3, CYP79C2, CYP81D6, CYP81D8, CYP81F2, CYP81F3, CYP81K2, CYP82C2, CYP83A1, CYP86A2, CYP86A4, CYP86A8, CYP94B1, CYP94B2, CYP94C1, CYP94D1, CYP96A12, CYP96A15, CYP96A5, CYP96A9,
CYT1, CYTC6A, CZF1, D-CDES, D6PK, DAD1, DAF1, DAG1, DAG2, DAN1, DAR3, DAR4, DAU2, DAW1, DAZ1, DAZ2, DAZ3, DCI1, DCL1, DCL2, DCP5, DDB1A, DEAR3, DECOY, DEG1,
DEG10, DEG11, DEG3, DEG7, DEL3, DELTA-TIP, DELTA-VPE, DER1, DES-1-LIKE, DES1, DET1, DET2, DFB, DFD, DGD1, DGK4, DGK7, DGL, DGL1, DHNAT1, DIC3, DIM1A, DIN10, DIR1, DIR6,
DIS2, DJ1C, DLAH, DML1, DML2, DML3, DMP7, DMR6, DNF, DNMT2, DOF2, DOF2.4, DOF4.3, DOF4.5, DOF4.7, DOG1, DOT1, DOT5, DOX1, DPA4, DPB, DPBF2, DPMS2, DREB1A, DREB2B,
DREB2C, DRG1, DRIP2, DRNL, DRP3A, DRP5A, DRT100, DSS1(I), DUF 10, DUF2, DUF5, DUF7, DUF8, DUF9, DWA2, DWA3, DWF1, DWF4, DYL1, E13L3, E2F3, EB1C, EBF2, EBP, ECA2,
ECA3, ECHIA, ECIP1, ECP63, ECT7, ECT8, EDA1, EDA12, EDA18, EDA2, EDA32, EDA40, EDD1, EDF3, EDL2, EDS1, EDS16, EDS5, EER4, EFE, EGL3, EGY1, EHB1, EHD1, EID1,
EIF2, EIF4B2, EIF4E, eIF4E3, EIF4G, eIF6A, eIF6B, eIFiso4G1, EIL2, EIN2, EIN4, EIR1, ELF4-L1, ELF4-L3, ELIP1, ELO1, ELP, EM1, EMB1006, EMB1075, EMB1241, emb1273, emb1507, EMB1865, EMB1895,
emb1997, EMB2001, EMB2016, EMB2024, EMB2271, EMB2369, emb2411, EMB2421, emb2458, EMB25, EMB2656, EMB269, EMB2730, EMB2753, EMB2759, EMB2763, EMB2768, EMB2773, EMB2786, EMB2795, EMB2813, EMB2816, EMB3012, EMB3108, EMB3114,
EMB3127, EMB3129, EMB3131, EMB3135, EMB3136, EMB3141, EMB3144, EMB976, EME1B, EML3, EMS1, ENODL1, ENODL13, ENODL14, ENODL16, ENODL20, ENODL5, ENODL6, ENODL9, ENT6, ENT7, EOL2, EP1, EPF2, ERCC1,
ERD2, ERD2B, ERD5, ERD7, ERDL6, ERF-1, ERF104, ERF11, ERF12, ERF13, ERF14, ERF15, ERF38, ERF4, ERF5, ERG28, ERL1, ERL2, ESC, ESE3, ESM1, ESP, ESR1, ET2, ETFQO,
ETG1, ETO1, EX2, EXGT-A3, EXL2, EXL3, EXL4, EXL5, EXO70B2, EXO70C2, EXO70D1, EXO70D2, EXO70D3, EXO70E1, EXO70F1, EXO70G1, EXO70H1, EXO70H3, EXO70H7, EXO70H8, EXO84B, EXP3, EXPA1, EXPA10, EXPA12,
EXPA14, EXPA15, EXPA17, EXPA18, EXPA2, EXPA21, EXPA5, EXPA6, EXPA7, EXPA8, EXPA9, EXPB1, EXPB2, EXPB3, EXPB5, EXT13, EXT4, FAB1D, FAD3, FAD6, FAD7, FADA, FAF2, FAF4, FAP3,
FAR5, FAR7, FBA1, FBA4, FBA5, FBP7, FBS2, FBS4, FC1, FC2, FCA, FD, FdC1, FDM3, FDM4, FEI1, FEI2, FER, FH3, FHY3, FIB, FIB4, FIO1, FK, FKBP13,
FKBP53, FKF1, FLA11, FLA12, FLA13, FLA14, FLA15, FLA17, FLA2, FLA20, FLA3, FLA7, FLP, FLR1, FLS1, FLS2, FLS5, FLS6, FMO, FMO GS-OX1, FMO GS-OX3, FMO GS-OX4, FMO1, FOLB3, FP3,
FQR1, FRA1, FRA8, FRB1, FRL2, FRO1, FRO3, FRO4, FRO8, FRS10, FRS6, FRS7, FRS8, FRS9, FRU, FT, FTM1, FTSH11, ftsh3, FTSH6, ftsh7, FUS3, FUS5, FUS9, FUT12,
FUT6, FZL, G-TMT, G3Pp3, G3Pp5, G4, G6PD1, GA20OX1, GA20OX2, GA20OX3, GA20OX5, GA2OX2, GA2OX4, GA2OX8, GA3OX2, GAD3, GAE1, GAE2, GAE6, GAF1, GALS2, GALS3, GAMMA CA1, GAMMA-TIP, GAMT1,
GAMT2, GAPC1, GAPC2, GAS41, GASA3, GASA4, GATA10, GATA16, GATA3, GATA7, GATA9, GATL2, GATL3, GATL6, GAUT14, GBF1, GBF3, GBF6, GC1, GC6, GCD1, GCT, GDH1, GDH3, GDI1,
GDPD3, GDU2, GDU3, GDU5, GEA6, GEK1, GER1, GFAT, GGH3, GGP3, GGPS4, GGT1, GH3.9, GH9B1, GH9B12, GH9B15, GH9B18, GH9B6, GH9B7, GH9B8, GH9C1, GH9C2, GH9C3, GIK, GIS,
GK-1, GL2, GLC, GlcNAc1pUT1, GLE1, GLIP1, GLIP2, GLIP4, GLK2, GLOX1, GLP10, GLP4, GLP7, GLR1.3, GLR2, GLR2.3, GLR2.4, GLR2.8, GLR3.3, GLR3.4, GLT1, GLTP1, GLU1, GLX1, GLX2-1,
GLX2-5, GLY1, GLY3, GLYR1, GMI1, GN, GNC, GolS2, GolS4, GONST1, GONST4, GOX2, GPAT1, GPAT2, GPAT3, GPAT4, GPAT5, GPAT6, GPAT7, GPAT8, GPK1, GPP1, GPT1, GPT2, GPX1,
GPX6, GR, GR-RBP1, GR-RBP2, GRF11, GRF13, GRF2, GRF3, GRF4, GRF5, GRF6, GRF7, GRF8, GRIK1, GRL, GRP14, GRP18, GRP20, GRP23, GRP4, GRXS13, GSA1, GSA2, GSK1, GSL09,
GSL12, GSO1, GSO2, GSR2, GSTL2, GSTL3, GSTU1, GSTU12, GSTU18, GSTU25, GSTU26, GSTU3, GSTU6, GSTU8, GSTU9, GT-1, GT13, GT18, GT72B1, GTA2, GTE2, GTE7, GTE8, GTG2, GTL1,
GTR1, GTR2, GulLO2, GulLO3, GulLO6, GUN1, GUS2, GUS3, GUT15, GXM3, GYRA, HA1, HA11, HA2, HA3, HA4, HA5, HA8, HA9, HAC12, HAC2, HAG1, HAG2, HAI1, HAI2,
HAM1, HAM2, HAM4, HAP2, HAT14, HAT22, HAT3, HAT3.1, HB-1, HB-2, HB-3, HB-8, HB16, HB17, HB21, HB22, HB25, HB28, HB4, HB40, HB53, HBP5, HCA2, HCC1, HCC2,
HCD1, HCF136, HCF152, HCF208, HDA7, HDG1, HDG12, HDG2, HDG3, HDG8, HEC1, HEC2, HEMC, HEME1, HEMG2, HEN4, HEXO3, HGL1, HGPT, HHP1, HHP2, HINT 2, HIPL2, HIPP20, HIPP21,
HIR1, HIR2, HIS1-3, HK1, HK2, HK5, HKL1, HKL3, HL, HLS1, HMA3, HMA4, HMG, HMG1, HMGA, HMGB1, HMGB5, HMGB6, HMT-1, HMT3, HO2, HOG1, HOL2, HON4, HON5,
HOS3-1, HPT1, HRD, HRS1, HSC70-1, HSF3, HSFA1D, HSFA2, HSFA3, HSFA7A, HSFA9, HSFB3, HSFB4, HSFC1, HSI2, HSK, HSL2, HSP17.4, HSP21, HSP60, Hsp70b, Hsp81.4, HSPRO2, HT1, HTA12,
HTA7, HTB2, HTH, HTR11, HUA2, HVA22A, HVA22E, HVA22G, HVA22J, HVA22K, HWI1, HXK1, HXK3, HY5, HYD1, HYR1, IAA12, IAA13, IAA14, IAA19, IAA30, IAA33, IAA7, IAA8, IAR1,
IBH1, IBM1, IBS1, ICK1, ICK3, ICK5, ICU2, IDD1, IDD14, IDD2, IDD4, IDD5, IDL5, IGMT4, IGMT5, IGPD, ILA, ILL1, ILL5, ILP1, ILR1, IMB1, IMK2, IMPA-1, IMPA-5,
IMPA-8, IMS2, INT1, INT2, INT3, IOS1, IP5PI, IP5PII, iPGAM2, IPS1, IPT5, IPT7, IPT8, IPT9, IQD13, iqd15, IQD18, iqd2, IQD22, IQD27, IQD29, IQD3, iqd33, Iqd4, IRE1-1,
IREG3, IRT1, IRX1, IRX12, IRX14, IRX14-L, IRX15-L, IRX3, IVD, J2, J20, J8, JAG, JAL34, JAZ3, JAZ5, JAZ6, JMJ14, JOSL, JP630, KAC1, KAC2, KAPP, KASI, KAT1,
KAT2, KCO2, KCO3, KCO5, KCO6, KCS1, KCS10, KCS11, KCS13, KCS15, KCS16, KCS18, KCS19, KCS3, KCS8, KDR, KDTA, KEA3, KEG, KICP-02, KIN1, KIN11, KLCR1, KMS1, KMS2,
KNAT1, KNAT2, KNAT3, KNAT6, KNAT7, KOR2, KP1, KRP6, KT2/3, KUF1, KUP10, KUP11, KUP6, LAC1, LAC10, LAC11, LAC12, LAC14, LAC16, LAC17, LAC3, LAC5, LAC7, LAC8, LACS3,
LACS9, LAF3, LAP6, LARP1c, LARP6a, LAS, LATE, LAZ5, LBD11, LBD16, LBD18, LBD20, LBD25, LBD31, LBD37, LBD38, LBD39, LBD40, LBD42, LBD7, LBD9, LCAT3, LCR1, LCR12, LCR13,
LCR14, LCR16, LCR17, LCR20, LCR28, LCR36, LCR37, LCR42, LCR48, LCR49, LCR5, LCR55, LCR56, LCR61, LCR62, LCR63, LCR68, LCR69, LCR7, LCR8, LCR82, LCR83, LCV1, LD, LDA,
LDL3, LEA3, LEC1, LEC2, LECRKA4.3, LEW3, LFR, LHCA4, Lhca5, Lhca6, LHCB2.1, LHCB2.3, LHCB4.1, LHCB4.2, LHCB5, LHW, LHY, LIF2, LigB, LIL3:1, LINC2, LIP1, LLG1, LOG1, LOG2,
LOG3, LOG4, LOG6, LOG8, LOL1, LOS2, LOX1, LOX2, LOX3, LPA3, LPA66, LPAT4, LPLAT1, LPP4, LPPbeta, LPPepsilon1, LPPepsilon2, LpxD1, LpxK, LQY1, LRB1, LrgB, LRL2, LRP1, LRR XI-23,
LRX1, LRX2, LRX3, LSH1, LSH10, LSH2, LSH6, LSH7, LSM3A, LSMT-L, LST8-1, LST8-2, LTA2, LTI65, LTI78, LTP6, LTPG1, LUG, LUL1, LUL3, LUP5, LURE1.1, LURE1.6, LYK4, LYK5,
LYM1, LYM3, LZF1, MAB1, MAC5A, MAF1, MAF5, MAG2, MAKR1, MAKR4, MAM1, MAML-4, MAN1, MAN7, MAP18, MAP1B, MAP70-2, MAPKKK14, MAPKKK15, MAPKKK17, MAPKKK19, MAPKKK20, MAPKKK5, MAPR3, MAT3,
MAX2, MBD02, MBD4, MBD7, MBD8, MBF1C, MBP1, MBP2, MBR1, MBR2, MC3, MC4, MCA1, MCCA, MCM4, MCM6, MCM9, MCT1, MCT2, MDAR1, MDH, MDO1, MDP40, MEB2, MED10A,
MED9, MEE11, MEE15, MEE18, MEE21, MEE22, MEE25, MEE26, MEE27, MEE44, MEE48, MEE51, MEE55, MEE62, MEE69, MEE8, MEF22, MEF7, MEF8S, MEF9, MEI1, MEK1, MEKK3, MEMB11, MEMB12,
MES10, MES16, MES6, MET1, MFDX2, Mfl1, MFP2, MGDC, MGH3, MGP4, MGT1, MGT10, MGT2, MGT4, MGT6, MGT9, MHK, MIA40, MIF1, MIND, MIOX1, MIOX2, MIPS1, MIPS2, MIPS3,
MIR156c, MIR157c, MIR159c, MIR160a, MIR160c, MIR161, MIR162a, MIR163, MIR164b, MIR164c, MIR165b, MIR166e, MIR166f, MIR167a, MIR167d, MIR168a, MIR168b, MIR169g, MIR170, MIR171b, MIR171c, MIR172a, MIR319a, MIR390a, MIR393b,
MIR396b, MIR397a, MIR398c, MIR405d, MIR417, MIR418, MIR777, MIR823, MIR832, MIR834, MIR838, MIR842, MIR846, MIR850, MIR863, MIR866, MIR869, MIRO3, MIS12, MIZ1, MK, ML4, ML5, MLO1, MLO11,
MLO12, MLO14, MLO15, MLO4, MLO6, MLO7, MLO8, MLO9, MLP168, MLP328, MLP43, MMD1, mMDH1, MMH-1, MMP, MMZ3, MNP, MOD1, MORF4, MOT1, MP, MPK1, MPK10, MPK11, MPK17,
MPK19, MPK20, MPPalpha, MRD1, MRE11, MRH1, MRH2, MRH6, MRN1, MS1, MS3, MSH7, MSI1, MSL10, MSL2, MSL3, MSL5, MSL9, MSP2, MSR1, MSRB6, MSRB7, MSRB9, MSS1, MSS3,
MTHFR1, MTHFR2, MTK, MTM1, MTP11, MTPB1, MUB1, MUB4, MUB6, MUG3, MUG7, MUM2, MUS81, MVD1, MYB0, MYB1, MYB104, MYB109, MYB110, MYB111, MYB112, MYB114, MYB115, MYB120, MYB122,
MYB17, MYB20, MYB23, MYB28, MYB3, MYB30, MYB305, MYB31, MYB32, MYB33, MYB34, MYB39, MYB3R-3, MYB3R-4, MYB3R-5, MYB43, MYB46, MYB49, MYB5, MYB52, MYB53, MYB54, MYB55, MYB56, MYB57,
MYB60, MYB61, MYB68, MYB7, MYB70, MYB73, MYB77, MYB79, MYB84, MYB86, MYB92, MYBL2, MYBR1, MYC2, MYC3, MYC4, NAC007, NAC032, NAC042, NAC045, NAC046, NAC047, NAC062, NAC063, NAC066,
NAC073, NAC074, NAC075, NAC077, NAC083, NAC085, NAC090, NAC099, NAC100, NAC101, NAC102, NAC2, NAC3, NAD-ME1, NAD-ME2, NADK1, NADK2, NADK3, NAGK, NAGS2, NAK, NAKR2, NAM, NAMT1, NAP7,
NAS2, NAS4, NAT12, NAT7, NBS1, NCED2, NCED3, NCED4, NCED5, NCED6, NCED9, NCLPP7, NCRK, NDA1, NDA2, NdhN, NDL1, NDL2, NDPK1, NDR1, NDT2, NEDD1, NEK3, NET1B, NET1C,
NET2B, NET2D, NET4B, NF-YA6, NF-YA8, NF-YB10, NF-YB13, NF-YB2, NF-YB3, NF-YB5, NF-YB7, NF-YC4, NF-YC7, NF-YC8, NF-YC9, NFC5, NFS1, NFU4, NFU5, NFXL1, NGA3, NHL1, NHL2, NHL25, NHO1,
NHX3, NIA1, NIA2, NiaP, NIG, NIG1, NIK1, NIK3, NIMIN-2, NIP1;2, NIP2, NIP4;1, NIP4;2, NIP5;1, NIP6;1, NIT2, NLM1, NLP1, NLP7, NOA1, NodGS, NP2, NPC3, NPC5, NPC6,
NPH4, NPQ7, NPSN12, NPY2, NPY5, NQR, NRAMP5, NRPA2, NRPB1, NRPB10, NRPB3, NRPB7, NRPB9B, NRPD1A, NRT1.5, NRT1.6, NRT1.8, NRT2.3, NRT2.4, NRT2.5, NRT2.6, NRT2.7, NS2, NSH3, NSH5,
NSI, NSP3, NTL8, NTRA, NTRC, NTT, NUB1, NUC, NUC-L1, NUDT11, NUDT21, NUDT22, NUDT4, NUDX25, NUDX27, NUP155, NYE1, OASA1, OASC, OBE1, OBF5, OBP1, OCT2, OCT6, OEP37,
OEP80, OFP11, OFP12, OFP13, OFP15, OFP16, OFP18, OFP3, OFP7, OFP8, OGG1, OHP2, OLEO1, OLEO4, OMT1, OPR3, OPT1, OPT4, OPT5, OPT6, OPT7, OPT8, OPT9, ORA47, ORA59,
ORC4, ORC5, ORG4, ORP1B, ORP1C, ORP1D, ORP2A, ORP3B, ORP4A, ORP4B, ORP4C, ORTHL, OTP43, OTP80, OTP81, OTS2, OWL1, OXP1, OZF1, OZF2, P1R1, P1R3, p24delta5, P58IPK, P5CS1,
P5CS2, PA200, PABN1, PAD1, PAD4, PAE2, PAG1, PAL1, PAL4, PANC, PANK2, PAO3, PAO5, PAP10, PAP11, PAP12, PAP16, PAP2, PAP23, PAP24, PAP25, PAP28, PAP29, PAP3, PAP5,
PAP8, PAP9, PARC6, PARP2, PARVUS, PAS1, PATL1, PBS2, PBS3, PC-MYB1, PCFS4, PCME, PCN, PCNA1, PCS1, PD1, PDCB5, pde194, PDE320, PDE331, PDE337, PDE340, PDF1.2, PDF1.3, PDF1.5,
PDH-E1 BETA, PDIL1-2, PDIL2-3, PDLP2, PDLP3, PDLP4, PDLP6, PDV1, PDX1.1, PDX1.2, PDX2, PECT1, PEI1, PELPK2, PEN1, PEN2, PEN3, PEP, PEP7, PEPR1, PEPR2, PERK4, PERK5, PERK8, PETE1,
PEX10, PEX14, PEX3-1, PEX4, PEX5, PFA-DSP1, PFA-DSP2, PFD1, PFI, PFK3, PFK4, PFN2, PFT1, PG1, PG2, PGAZAT, PGDH, PGL5, PGLP2, PGM, PGM2, PGP10, PGR5, PGSIP6, PGSIP7,
PH1, PHB, PHI-1, PHO1;H1, PHO2, Phox2, PHP, PHR1, PHS2, PHT1;1, PHT1;3, PHT1;4, PHT1;8, PHT4;1, PHT4;5, PHV, PHYB, PHYE, PHYLLO, PI-4KBETA1, PI-4KBETA2, PI4K GAMMA 7, PIA1, PID, PID2,
PIF7, PIL5, PIN6, PIN7, PIP, PIP1;4, PIP1;5, PIP1A, PIP1B, PIP2;8, PIP2E, PIP3, PIP5K2, PIPK10, PIRL2, PIRL4, PIRL7, PIT1, PK1B, PKS4, PLAT3, PLC9, PLDALPHA2, PLDBETA2, PLDDELTA,
PLL3, PLL5, PLP1, PLP4, PLP6, PLP8, PLP9, PLT2, PME2, PME3, PME44, PME5, PMEPCRA, PMEPCRF, PMH1, PMH2, PMP, PMP22, PMR6, PMSR1, PMT1, PMT2, PMT6, PnsB3, PnsB5,
PnsL3, PNT1, POK1, POK2, POLA2, POLGAMMA1, POLGAMMA2, POLH, Pol{lambda}, POM1, POP1, PORA, PP2-A10, PP2-A12, PP2-A4, PP2-A7, PP2-A8, PP2-A9, PP2-B11, PP2-B5, PP2A-2, PP2AA2, PP2C5, PP2C52, PP2C74,
PP2CA, PPa1, PPC1, PPC2, PPC3, PPC4, PPCK2, PPD1, PPD6, PPDK, PPI2, PPK1, pPLAIIIbeta, PPOX, PPR2, PPX2, PR-1-LIKE, PRA1.B3, PRA1.B4, PRA7, PRE5, PRF4, PRMT1A, PRMT3, PRMT6,
PROPEP2, PROPEP3, PROPEP5, PROPEP6, PRORP2, PROT2, PRP39-2, PRP4, PRP40B, PRPL35, PRR5, PRS, PRS3, PRT1, Prx37, PRX52, PRXCB, PRXR1, PSAE-1, PSAE-2, PSBQ-2, PSBR, PSBY, PSD3, PSEUDOSRKA,
PSF2, PSK2, PSK3, PSKR1, PSRP2, PSS1, PTAC12, PTAC16, PTB3, PTL, PTM, PTR2, PTR4, PTR5, PTR6, PUB12, PUB22, PUB23, PUB24, PUB26, PUB39, PUB43, PUCHI, PUM11, PUM12,
PUM14, PUM16, PUM18, PUM3, PUM7, PUP14, PUP19, PUP4, PUR2, PUX4, PWD, PXY, PYD1, PYD4, PYL1, PYL10, PYL13, PYL3, PYRB, PyrD, PYRD, QKY, QRT2, QRT3, QS,
QUA3, QUL1, QWRF4, QWRF7, QWRF8, RAB18, RAB7A, RABA1d, RABA1e, RABA3, RABA6a, RABA6b, RABB1a, RABC2A, RABG1, RABH1a, RABH1e, RAC10, RAC2, RAC3, RAC6, RACK1B_AT, RACK1C_AT, RAD23B, RAD50,
RAD54, RAD9, RALFL14, RALFL27, RALFL29, RALFL4, RALFL5, RALFL6, RALFL7, RALFL8, RAN4, RAP2.6, Rap2.6L, RAP2.9, RAP74, RAPTOR1, RAV1, RAV2, RBCS2B, RbcX1, RBE, RBK2, RBL10, RBL3, RBL5,
RBOH F, RBOHA, RBOHB, RBOHD, RBP31, RBP47B, RBP47C, RCAR3, RCE1, RCI2A, RCI2B, RCK, RCN1, RD19, RD21A, RD22, RD28, RDR1, RDR2, RDUF1, RDUF2, RECA2, RECQ4B, RecQl3, RECQSIM,
RER1, REV, REV3, RFC3, RFR1, RGA1, RGF3, RGF7, RGL1, RGL2, RGL3, RGLG4, RGP1, RGS1, RGXT3, RHA1, RHA1B, RHA2A, RHA3B, RHC1A, RHC2A, RHD2, RHS12, RHS13, RHS16,
RHS19, RIBA3, RIC6, RID2, RIE1, RING, RING1, RIP2, RIP5, RIPK, RK2, RKD1, RKD5, RKL1, RL3, RL4, RL5, RL6, RLK, RLK902, RLP1, RLP15, RLP19, RLP32, RLP4,
RLP44, RLP45, RLP5, RLP52, RLP57, RLP6, RLT2, RMA1, RMA3, RMF, RMI1, RNS1, ROD1, ROF1, ROH1, ROP1, ROP9, ROPGAP3, ROPGEF1, ROPGEF13, ROPGEF2, ROPGEF3, ROPGEF6, ROS4, ROT3,
ROT4, ROXY1, ROXY2, RP1, RP2, RPA, RPB5D, RPF1, RPI2, RPK1, RPL18, RPL18AA, RPL21C, RPL23AA, RPL23AB, RPL34, RPL9, RPN10, RPS10B, RPS15AD, RPSAb, RPT1A, RR2, RR20, RR21,
RR3, RRA1, RRP41L, RS2Z32, RS2Z33, RS41, RSH3, RSH4, RSL1, RSU1, RSZ22, RTE1, RTFL15, RTFL21, RTFL22, RTFL7, RTFL8, RTL1, RTNLB13, RTV1, RUP1, RUP2, RUS4, RUXF, RVE8,
RXF12, RXF26, RXW8, S1P, SAB, SADHU3-2, SADHU4-1, SADHU9-1, SAG12, SAG21, SAG29, SAHH2, SAL1, SAL2, SAM1, SAMC1, SAMDC, SAP, SAP18, SAR1B, SARD1, SARK, SAUR15, SAUR36, SAUR9,
SAY1, SBH2, SBI1, SBP1, SBT4.12, SBT4.13, SBTI1.1, SC3, SCAMP2, SCAMP4, SCAR2, SCAR4, SCD1, SCL1, SCL3, SCL30, SCL5, SCL8, SCN1, scpl10, scpl22, scpl23, scpl25, scpl28, scpl29,
scpl30, scpl31, SCPL34, scpl36, scpl37, scpl38, scpl41, scpl48, scpl5, SCPL51, SCRL12, SCRL15, SCRL18, SCRL20, SCRL21, SCRM2, SD1-29, SDD1, SDE3, SDG2, SDG21, SDG29, SDG35, SDG37, SDG4,
SDH2-1, SDH2-2, SDR2, SDR4, SEC10, SEH, SEN1, SEP3, SERAT1;1, SERPIN1, SETH2, SETH3, SEX4, SFP2, SFR6, SGB1, SGP1, SGR4, SGR5, SGR9, SHA, SHD, SHI, SHL1, SHM1,
SHM4, SHM7, SHN1, SHOT1, SHP1, SHV2, SIAR1, SIB2, SIGC, SIGF, SIK1, SIM, SIP1, SIP2, SIP3, SIP4, SIS, SK13, SK19, SK2, SK21, SK3, SK32, SK41, SK5,
SK6, SKdZeta, SKIP1, SKIP16, SKIP3, SKOR, SKP1, SKP2A, SKP2B, sks11, SKS2, sks5, sks8, SKU5, SLD5, SLK1, SLK2, SLK3, SLO2, SLOMO, SLP2, SLY2, SMC3, SMZ, SNAP33,
SNG1, SNOR105, SNOR111, SnRK1.3, SNRK2.10, SNRK2.5, SNX2a, SOL1, SOS3, SOS5, SOUL-1, SP1L1, SP1L2, SP1L5, SPCH, SPDS2, SPIK, SPL, SPL12, SPL14, SPL9, SPP, SPP1, SPPL3, SPPL5,
SPT, SQD1, SQE3, SQP1, SQP2, SR1, SR45a, SRC2, SRD2, SRF2, SRF3, SRF5, SRF6, SRO4, SRS3, SRS4, SRS5, SRS6, SRX, SS3, SSL1, SSL2, SSL3, SSP4, SSR16,
ST2A, ST2B, STI, STM, STOP1, STP1, STP11, STP12, STP2, STP6, STP9, STRS2, STS, STT3A, STZ, SUB, SUB1, SUC1, SUC2, SUE4, SULTR3;1, SULTR3;2, SUN1, SUO, SURF1,
SUS3, SUS5, SUS6, SUT2, SUT4, SUVH1, SUVH7, SUVH9, SUVR4, SUVR5, SVB, SVL1, SVL2, SVP, SVR1, SWEET1, SWEET11, SWEET12, SWEET16, SWEET3, SWEET6, SYN4, SYP125, SYP131, SYP132,
SYP21, SYP42, SYP73, SYTD, TAA1, TAAC, TAC1, TADA, TAF11, TAF14, TAF4B, TAP38, TAP46, TAS3, TASIR-ARF, TAT3, TAT7, TBL1, TBL12, TBL16, TBL18, TBL2, TBL20, TBL21, TBL26,
TBL3, TBL34, TBL38, TBL41, TBL6, TBL7, TBL8, TBP1, TCP1, TCP14, TCP17, TCP2, TCP3, TCP8, TCTP, TCX2, TDP1, TDR1, TDT, TED4, TEL1, TEM1, TES, TET13, TET14,
TET16, TET17, TET5, TET7, TET8, TET9, TFIIS, TFL1, TFL2, TGA6, TGA7, TGG2, TH7, THA1, THE1, THI2.1, THO1, THO2, THO5, THY-1, TI1, TI2, TIC, Tic22-III, TIFY7,
TIM9, TINY2, TIP, TIP1;3, TIP5;1, TKI1, TKL, TKPR2, TL29, TLP18.3, TLP5, TMK1, TMKL1, TMM, TMT1, TMT3, tny, TOC34, TOC75-I, TOC75-IV, Toc90, TOM22-V, TOM2A, TOPII, TOPP7,
TPC1, TPD1, TPK1, TPK4, TPL, TPLATE, TPPB, TPPC, TPPD, TPPF, TPPG, TPPH, TPPJ, TPR1, TPR2, TPS04, TPS10, TPS11, TPS13, TPS14, TPS2, TPS21, TPX2, TRE1, TRFL1,
TRFL2, TRM10, TRM17, TRM18, TRM25, TRM26, TRM27, TRM30, TRM34, TRM4, TRM9, TROL, TRP1, TRX-M4, TRX1, TRX2, TRX5, TRY, TSA1, TSB2, TSD2, TSO1, TT10, TT2, TT7,
TTG2, TTL, TTL1, TTL2, TTL3, TTL4, TTN5, TTN7, TTN8, TUA3, TUA4, TUB2, TUB3, TUB6, TUB8, Tudor1, TWD1, TWN2, ty2, TYRDC, TZP, U2.3, U6-29, U6acat, UBC1,
UBC10, UBC22, UBC23, UBC25, UBC28, UBC36, UBC4, UBC7, UBC9, UBP19, UBP1B, UBP25, UBP26, UBP4, UBQ10, UBQ7, UBQ9, UCN, UCNL, UCP5, UDG4, UF3GT, UGD1, UGD2, UGE5,
UGP1, UGP2, UGT71B8, UGT71C1, UGT72E1, UGT72E2, UGT72E3, UGT78D1, UGT84A1, UGT84A3, UGT84A4, UGT84B1, UKL2, UMAMIT1, UMAMIT12, UMAMIT13, UMAMIT19, UMAMIT21, UMAMIT25, UMAMIT29, UMAMIT31, UMAMIT35, UMAMIT36, UMAMIT39-psi, UMAMIT4,
UMAMIT40, UMAMIT43-psi, UMAMIT45, UMAMIT47, UMAMIT7, UMAMIT8, UNE17, UNE18, UNE5, UNE7, UNE9, UPS1, UPS4, UREF, UTR2, UTR6, UVI4, UVI4-LIKE, UVR3, UVR8, VAB1, VAB2, VAB3, VAD1, VAM3,
VAMP713, VAT1, VEL1, VFB1, VFB3, VGD1, VGDH2, VHA-A, VHA-A1, VHA-A3, VIIIA, VIM2, VIM3, VIN3, VIP1, VIP5, VIT1, VLN2, VLN4, VND7, VPS11, VPS24.2, VPS25, VPS35A, VPS45,
VPS46.1, VRN1, VRN2, VSP1, VSR1, VTE1, WAG2, WAK2, WAK3, WAKL2, WAKL3, WAKL4, WAKL5, WAKL6, WAKL7, WAT1, WAVE5, WAVH1, WAVH2, WDR5b, WEB1, WIP2, WIT2, WLIM1, WLIM2a,
WNK1, WNK10, WNK2, WNK4, WOX10, WOX12, WOX13, WOX8, WPP2, WRKY11, WRKY13, WRKY14, WRKY17, WRKY2, WRKY20, WRKY25, WRKY26, WRKY28, WRKY29, WRKY32, WRKY33, WRKY35, WRKY36, WRKY39, WRKY40,
WRKY41, WRKY46, WRKY47, WRKY48, WRKY49, WRKY53, WRKY58, WRKY61, WRKY66, WRKY70, WRKY72, WRKY75, WRR4, WSD1, WTF9, WVD2, XBAT31, XBAT33, XBAT34, XCP2, XCT, XF1, XIA, XID, XIF,
XLG3, XPO1B, XRN2, XRN4, XSP1, XT2, XTH1, XTH12, XTH17, XTH29, XTH3, XTH31, XTH32, XTH7, XW6, XYL1, XYL4, YAK1, YAO, YCF37, YLMG1-2, YLS5, YLS7, YSL1, YSL4,
YSL5, YSL6, YSL7, YUC11, YUC2, YUC3, YUC4, YUC5, YUC7, YUC8, YY1, Z-ISO, ZAC, ZAP1, ZAT, ZCW7, ZF1, ZF2, ZFHD1, ZFN2, ZFP2, ZFP7, ZIFL1, ZIGA4, ZIP11,
ZIP6, ZIP9, ZML1, ZPR1, ZPR2, ZPR4, ZTL, ZW18, ZWI
